H3K27me3_fibroblast of lung_hg19_2
Homo sapiens, Harmonizome dataset ENCODE Transcription Factor Binding Site Profiles

Set type: transcription factor binding site profile
Association: gene-transcription factor binding site profile associations by binding of transcription factor near transcription start site of gene in cell line
Measurement: transcription factor DNA-binding by ChIP-seq

Genes (2173):
CA3, DUSP8, IL25, ESRP1, KDF1, TMEM266, CALCR, DIPK1C, B4GALT6, ARMH4, LRRN2, ELAPOR1, CSF3R, ENTPD8, MFAP3L, APCDD1, EMILIN2, MIR1244-3, ANKRD19P, CHAD, FAM43B, PAX4, IGFBPL1, CXCL16, FSD2,
LOC401463, PLXNC1, GABRA2, LOC100507443, HOPX, ROBO1, ASIC2, PLA2G7, NKX1-2, EXPH5, PEX5L, AIF1L, PRRG4, FIGNL2, RIMS4, MEGF8, PCDH8, HTR1B, KLF1, MMP9, MIR4281, EPS8L1, ABCB4, ADD2, RCSD1,
CYP2E1, CCR7, DGAT2, PTGFRN, COL2A1, CNFN, KCNS1, PSD, APOL3, CR1, ECEL1P2, CCDC186, BIK, CRIP1, ADAP2, CXCR4, OLFM2, LINGO3, DAPK2, RND2, MIP, CYP27B1, NKX2-5, AK4, MPEG1,
PRR18, PGGHG, RSPO3, CSMD3, PGLYRP1, HS3ST1, PAK6-AS1, CCDC88C, PPP1R9A, EBF4, ADM2, CLDN3, CFAP144, EBF2, PDE9A, COL9A3, GAL, IKZF1, DTX4, RORA, GRK3, MELTF, NR5A1, RND1, PDE1B,
RGMA, MIR4783, PGAM2, OTX1, PKD2L1, EFCC1, C1QL2, CHMP4C, FBXO41, NECAB2, FGD3, PPY2P, GRHL2, ITGAL, IL12RB2, ASRGL1, RGS11, PLA2R1, EPHA1, PKP1, FNDC1, ISM2, KCNN1, MIR4285, PAX6,
GAPT, STUM, DGKG, NEXMIF, CHRNB1, MFSD6, SCN5A, LOC283731, CABP1, FOXA3, CRMP1, FEV, CRYGD, CNR1, ISLR2, RSRC1, ARHGDIG, FMNL1, ERBB4, BANK1, GADL1, SCT, RAB3IP, COBLL1, PDX1,
HCRTR2, LEF1, DAAM1, CACNA1B, DIRAS2, KANK4, GRIK3, MSI1, IHH, C19orf38, LILRB5, PADI2, DOCK3, HS3ST4, DHH, PGC, PATL2, NDRG4, FOXN4, LCN10, EGLN3, LAD1, NPAS3, DRD4, DISP3,
CREG2, CHRNA3, MIR4499, FZD5, NRG1, BCL2L11, OCA2, CHRM4, MARCHF9, GPR88, CRACDL, DYDC2, LOC100287846, PTPRD, GPR63, LHX4, GPM6B, DNAAF1, CELF3, LRATD1, MYBPC2, PCDH17, IKZF3, NKX2-2, MSX2,
KCNH1, MAST1, COX6A2, ASB13, RNF43, MIR4679-2, LOC100128239, INSM1, HAAO, RBPMS2, ENPP3, RSPO4, FAM167A, GP5, KNDC1, FAM215A, NOTUM, PCSK5, MCHR2, C2CD4A, DUSP9, PLK5, MAP7, CACNA1D, RBPJL,
FREM3, OTX2, ALX3, ESYT3, MIR4664, GRIP1, PAX8, FOXB1, ADAMTS20, IGSF3, PALD1, PRLR, CAPN11, ARK2C, PHF24, ARMC3, HID1, CACNA1G, FOXE1, LHFPL4, EDA, PAX9, EIF4E3, NEFL, ITGB4,
GALNT12, PPM1L, C3orf70, NOS1AP, EPOP, NBPF1, DPYSL5, CDON, PTCHD4, HINT2, FLT1, OPRD1, ABLIM2, NXPH4, CCND2, EPB41L4B, MIR4792, MATK, MIR203A, MRAP2, CLDN19, NPY, GFER, MAF, PLCH2,
KCNQ3, RAPGEF4, MYBL2, IQGAP3, KSR2, CRH, NKD2, CCSER1, GALR2, GCKR, IGF2BP1, KCNIP4, NCAM1, CELF5, ASIC1, C1QTNF5, GATM, TAFA4, GDF6, MT1JP, GNG13, CIMIP2C, EPHB6, MPPED1, PPFIA2,
COBL, DPYSL4, FSCN2, CPLX2, HOXA11-AS, FADS6, CABP4, PCSK1N, RAB6B, AP1G2, GAS2, METRNL, MTUS1, FOXD4L5, ARFGEF3, NPHS2, C1QL4, FOXA1, HOXA11, AIRE, CGREF1, PUS3, LRRC71, GREB1L, GNAO1,
EPB41, FLJ16779, NEFM, BSPRY, DLL3, RIMKLA, OPRK1, MEGF11, CTSV, HMX3, LORICRIN, CALCA, DRAXIN, PRSS22, PRDM12, CLEC4G, FLJ36000, CHST1, PTPRT, RLBP1, DTNA, GFRA2, COL21A1, ALOX5, MT1M,
LOC643387, CAMSAP3, GABRQ, COCH, MIR4787, C12orf42, BARHL1, DKK4, LINC00466, DCTN2, FABP7, NPR3, GALNT14, MGC2889, KRT78, ARFIP1, KCNN3, FBXO39, CRHBP, OTOP2, RARB, GLDN, RUNDC3B, MAPK8IP1, GRIN3B,
KLHL14, HPSE, IRX5, MGAT5B, PTPN3, CLRN2, MIR92A2, GSX1, LOC255654, SAA2, BSN-DT, RBM20, ADGRD2, AFAP1L2, MAPK8IP2, CLPS, EGFL7, LAX1, ALOX15P1, CNTN1, NKD1, CLDN5, IRX2-DT, EPB41L4A, CADPS,
PDGFA, OLIG1, PSD2, KCNK10, MDFI, AADACL4, DMBT1, CFAP96, RNF150, MIR4321, MTLN, IQGAP2, DBX1, C2CD4C, AGTR1, ANKRD27, ARHGAP45, TAFA2, NPM2, LMX1A, FAM3B, ACSL6, CBX2, LONRF3, EPHA3,
ABCA3, IL27RA, RASD2, DSCAML1, ADAM22, MYO5B, IL5RA, CD1D, ITIH6, ACTL6B, FRZB, ATOH1, MOGAT1, GRID1, CYP39A1, CRTAC1, CYP24A1, PLEKHG6, LYPD6B, LDHAL6A, LCNL1, ONECUT3, MOB3B, ACSF3, LTK,
CHRNA7, RIPK4, GLS2, AFF2, KCNC1, MIR106A, CXADR, NAT16, BMP1, CADPS2, CYYR1, SACK1F, MSX2P1, CHRNA2, HTR5A, HMGB3P1, CERS4, PCDH19, CALY, KCNJ4, PCDH10, RFX6, CKM, PDE4A, IGDCC3,
ERC2, MIR17HG, KLHL32, RAB39A, PITPNM3, AGTPBP1, CTSH, KCNS2, CERS1, MAP3K9, FAM184B, ACR, APOE, CHRNA4, FAM47E-STBD1, REEP1, CDKL2, LOC653712, ITPKA, CASR, NTSR1, GRID2, GAS7, DEUP1, GRM2,
IGF2-AS, MAST3, EXOC3L4, PDE10A, PDE4DIP, PRLHR, AMH, INSYN1, FOXI3, CYP2R1, OVOL2, ESAM, PRKCG, C3, FOXP2, FGF11, DLX5, LOC729911, PSKH2, NUDT16L2P, GHSR, SCNN1B, IQSEC1, C8orf34, CD164L2,
PLLP, SHISAL2A, GRM1, NKX6-1, KLHDC8A, GNG4, MMP15, FAM171A2, OXGR1, B4GALNT2, NPR1, PPFIA1, ATP1A2, CLEC4GP1, PALM2AKAP2, PIK3CD, HBA1, FNTB, CDH1, ADAMTS15, RORB, MIR1-1HG, BMPR1B, MYLIP, PDYN,
CA7, GPR50, KCTD8, IFNA6, ADGRL1, CDX4, CARMIL1, PIK3AP1, MIR9-1, NEUROD2, MYO5C, CDK18, CELF6, FAM78A, LOC389332, RAMP2, SATB2, FXYD7, HPSE2, NXPH2, CALB1, AMER3, MIR3663, OTOS, CELSR1,
LHX8, NMRK2, OVOL1, CHDH, FSTL4, KCNJ9, KLHDC7B, LRRTM3, INSM2, LRRC75A, MAP3K21, LOC100130992, CIDEA, MADCAM1, CPNE9, GIPC3, CPT1B, DUOX1, ADORA2A, ERG, TAFA5, MIR3621, HS6ST3, GNAS, CHST8,
MBNL3, HAND2, GLTPD2, EGFLAM, KCNJ10, DMRT3, OTOP3, AMHR2, LAMP5, A4GALT, ATP7B, SCRT2, COL4A3, RHBDL3, JHY, ROR2, PHOX2B, KCNA3, CD14, ABCG4, RYR3, NEFH, C2CD4D, CACNA1H, HPGD,
RETN, PPL, GLB1L3, ARHGEF16, GRHL3, PPP1R14A, NEURL1, AFDN, RAB3B, ITIH5, CSNK2A2, TMEM277P, CCNI2, GAREM2, CD180, PITX2, PPP1R1A, FHIP1A, PDZRN4, KRT222, PAX1, MYH14, BICDL1, ADGRB3, KCNK17,
MIR9-2HG, HES6, LGI4, ESRG, FHL5, CRX, NFATC1, CH25H, KCNE3, MIR124-3, LRRC37A5P, ALDH5A1, ASXL3, PAX3, KL, LOC653486, PITX3, CCK, C11orf96, FGFR2, PRIMA1, BHLHA9, FMNL3, BMP8A, NKX2-8,
NKAIN3, ARID3C, C16orf89, LOC283856, NTRK3, DLK2, DNAJC22, P2RY1, PLAGL1, PLXNA2, IFITM5, CD58, SCTR, AQP5, KREMEN1, CDX2, HR, ATCAY, ANKRD30BL, MKX, NAGS, DAPK1, CACNG4, OTX2-AS1, NKX2-1,
CARMIL2, ENTREP1, SBK1, LILRA6, DENND11, PRR35, CELSR3, PGR, PRLH, G6PC1, GPX3, RTKN, ITGA8, GLB1L2, CHSY3, MECOM, IRF4, PLPP2, KANK1, HRK, NHERF4, DPY19L2P4, PENK, FRMPD1, LGALS2,
DUOXA1, CPLX3, BEND4, GJD2, LARGE2, HTR6, PFN3, PRSS33, IRX6, RASGRP2, FOXD3, LOC729966, PDZD4, GALNT16, FERD3L, NANOG, FAM201A, MCIDAS, KAZN, LYN, CHRDL1, PGCKA1, KAT2B, MIR3197, CELF4,
OR1I1, DOCK9, EFNB3, CLDN7, SCAMP5, POMC, HRC, CTXN2, CYP26C1, CR2, MIR4679-1, GPR68, ARHGEF3, NR5A2, INA, CDH15, PYY2, GRB7, LRRC26, CD79A, KLB, BMP2, MAB21L1, CPEB1, GNA14,
PCLO, CST9, HRH2, GPR179, HELB, PROB1, HTR1E, ATRNL1, ACOXL, KAAG1, GABRG3, L3MBTL1, PRR29, MIR363, MOCS1, LINGO1, ANKRD35, CRABP1, HES5, ASIC4, MIR1258, LOC554223, LOC100192426, NR6A1, MIR190B,
BOLL, RGS9, FGF4, FOXG1, CRYGN, HSD11B2, PPARA, HNF1B, FGF9, GSC2, ENTPD3, RSPO2, APLP1, NOXO1, PTF1A, DOCK8, GPR101, PPP1R16B, FIGLA, DOK6, NMBR, ARPP21, ANKRD63, MIR4520-2, KCNJ6,
LINC02381, ISL2, BCL2L14, KLK10, DRD2, CYP1A1, KCND3, PHGR1, EFNA2, CNPY1, CABLES2, CCT6B, COL14A1, KANK3, MIR3150A, COL4A4, FGF14, NRCAM, BEST2, PLA2G2E, GFRA4, DPYS, RNF222, RUNDC3A, BSND,
RGS16, PAX7, MIR124-1, MFRP, RASL11B, ACVR1B, NEUROG1, NECAB1, CRACR2B, PAX5, JPH3, INAVA, RPP25, ALK, MPHOSPH6, GPR150, PPM1E, C14orf39, DOK7, GPR37L1, GPC3, MIR3687-1, PPP1R3G, NPBWR1, LZTS3,
PRKCB, HAS1, CNMD, MIR1260A, RUBCNL, DMRT1, RSPO1, PAIP2B, ASCL1, LRRC4B, DNER, COLEC12, KRT83, C2orf15, FRMD3, NMU, DUSP26, FAM20A, NTRK2, C3orf80, MIR429, RFX4, FGF10, RNF157, COL15A1,
MAP7D2, ASPNAT, LOC149950, ADGRV1, LRTM2, LOC284950, CEBPA, GRIN2A, CKB, EMX1, CDHR1, KISS1R, MIR1244-2, MCTP1, MLNR, AVP, CDK5R2, GAD1, FOXC1, PANX2, HLF, LPL, GABRD, NPPB, GFPT2,
KDR, C1orf87, LTF, ALKAL1, COX6B2, SCGB3A1, EGR2, KLF15, NPY1R, ACTA1, HAND1, SPATA31F1, LMO1, GALR3, PDE8B, PRDM16, DMRT2, GSX2, MAD2L2, ATP12A, RBP4, FAM169A, COL6A5, ELAVL2, FAM170B,
DUOX2, POU4F2, EEF1A2, PLA2G2A, ITPR1, PRSS36, QRFPR, GCOM1, BSX, OR2B2, MMP23B, ISM1, LRFN5, HES3, NDST3, NPFFR2, NPL, HBM, CYP1B1, GSTP1, RAP1GAP, NKX3-2, KCNMB4, FAAH, EMX2OS,
ACVR1C, QSOX2, PLAAT1, ATG9B, NPDC1, ANK2, CBLN2, CD70, CCDC183, NRXN1, ATP1A1, C1QL1, NEUROG3, P2RX3, PCSK1, ACHE, EOMES, GPR61, CDH16, CCL11, PARM1, LIPG, NRIP3, RTN4RL2, CYRIA,
MIR4520-1, PRDM13, PRODH2, NHLH2, MCOLN2, CILP2, BACE2, ABO, GDPD5, MARCHF11, N4BP3, NGB, C6orf141, CPLX1, PCOLCE2, DEGS2, ARHGAP8, MIR1324, FOXL2NB, HSF4, HES2, RETREG1, CFAP58, RASEF, POU2AF3,
MIXL1, RNF175, ETNPPL, ITGA9, GUCY1A1, CCDC39, BTN1A1, GJC3, NELL1, LHFPL3, KCND2, CD7, HSDL1, ANK3, ADAMTS19, KCNQ4, PKHD1L1, ELOVL2, FAM153CP, RIPPLY3, SCN4B, MSX1, LOC286189, APOB, ADGRL2,
KCNC3, COL19A1, POM121L2, MIR96, PCSK9, EML6, HECW1, ADGRA1, CYP2J2, CHAT, IRF5, CDS1, HEY2, CPVL, ASCL4, MCF2L2, ADAP1, FTCDNL1, ANKRD34C, GPR25, MIR4429, DNAJC6, LOC145845, CHRNB4, MEGF6,
ARHGAP24, MIR2110, CCDC110, PROX1, LRRK2, ARHGEF15, MIR19B2, IL1R2, BTC, PLCL1, LOC146513, RNASE13, C9orf152, KIAA1210, GFI1, FBN3, ECEL1, GAP43, FGFR4, COL27A1, ADRA2A, TLCD3B, AMN, CGNL1, LHX6,
ADRB1, GRB10, C1QTNF1, IGFL3, MIR3529, NODAL, CD34, RNF126P1, LIN28A, GPC5, CGN, MTNR1A, ARHGEF7, NEBL, PLD5, GPM6A, ANKRD34B, PROK2, ADGRB1, NMUR1, EDARADD, CFAP90, RASGEF1C, BARX1, CYP8B1,
NCALD, PCDHAC1, CCKAR, LAMA1, FRAT2, DLX3, CPNE5, CHRDL2, DMRTA2, ANO1, DYSF, DUOXA2, B3GNT5, C2CD4B, NOL4, DDX25, KCNK9, IRX4, MED12L, DLX1, CRMA, JPH4, HAPLN4, FAM181B, NEO1,
MIR575, NCCRP1, RELN, HOXA9, RPRM, CBX7, ELANE, PRSS3, GIPR, CUX2, RET, KCNK12, PHACTR3, CCDC184, FAM131B, ROBO3, MERTK, GATA6, DHRS4L2, NDRG2, RDH13, GRHL1, GRIN2B, BCL2L10, BRD3,
NEIL1, CXCL17, HCAR1, DNAH8, NTN1, ANKRD20A8P, GINS2, CACNA2D4, ADAM23, RBP7, CACNB2, ALKAL2, HCK, NSG1, LHX9, AVPR1B, FBN2, LY75-CD302, NEUROG2, MAPRE2, LOC285819, ERN2, AMIGO1, HUNK, CLEC2L,
BMP8B, RASL10A, DUSP4, NDST4, CCDC3, KLRG2, LBX1, FGR, FOLR2, PTH2, OLIG2, CACNA1E, CA8, RRAGD, JAKMIP1, ADCY8, MIR183, PALM3, REM1, GRIA2, PHOX2A, MYRIP, CLK3, KREMEN2, MAL,
LINC00272, ARHGAP40, KCNJ11, PYY, CDHR3, ATOH7, PRKAG2, DGKK, KIRREL2, MIR129-2, POU6F2, C7orf57, PAK5, ACTN2, CYP2A6, CPNE4, MEOX2, MIAT, BMI1, B4GALNT3, AVPR1A, DMRTA1, FIBCD1, EFNA3, RTBDN,
SCIN, PALM, HOOK1, PREX1, EN2, KLF4, LKAAEAR1, PROKR2, MCF2L-AS1, ITGB2, PTCH1, MIR375, NTF4, EVX1, ATOH8, GPD1, C2orf72, MIR3648-1, PRTG, RNF144A, PCSK6, BRSK2, EPPIN-WFDC6, AIPL1, CASC15,
CSPG5, ADORA2A-AS1, CNIH3, CARNS1, AHSP, PGA3, KIT, PAPLN, FBLL1, GATA5, DYNC1I1, MGAT3, HDC, NHLH1, DCLK1, PCDH20, GUCY1A2, MESP1, KCP, GSG1L, HDAC9, RAB11FIP4, MACF1, ATP6V1C2, ENPP5,
CDC27, PHYHIP, CHST15, AIFM3, LOC643923, LRFN2, GADD45G, CACNB4, PDGFB, NCAM2, AP1M2, GUCA1A, GRTP1, MAP6, SALL2, CNTFR, PHYHIPL, LOC100130238, NSUN7, RASGEF1B, ESRRG, ANO3, CEP170B, PTPRO, ADCYAP1,
KCNC4, CALCB, NKX6-3, BICDL2, KMO, NPAS4, COL23A1, RNF39, MIR3150B, ADCY2, PTPRS, MYH11, ARVCF, HOXD1, SCGB1C1, DLK1, FLT3, RRAD, PAX6-AS1, TMEM121B, ROBO2, SAXO4, NALF2, MAPT, EPHA7,
TAMALIN, EPO, HBQ1, RCAN2, ELN, KIAA0040, GNAO1-AS1, GRP, RPRML, PREX2, MPZL2, FRAS1, CYGB, LRP3, CRLF1, RXFP3, KCNMB2, KCNB2, PIGZ, NKX2-3, RASGEF1A, ALDH1A3, DLG3, CLDN9, MMP25,
FBXL15, NOTO, EMID1, ADRB3, PERM1, FBXL16, ARHGAP9, DAB1, GNG7, NR3C2, CYP4F22, C1QTNF4, CASKIN1, LGI3, FUCA1, HOXB8, EMILIN3, NMRAL2P, PRPH, MYCN, COXFA4L2, DPYSL2, GCM2, CCDC185, ADAMTS16,
FLJ44511, MIR20B, CNNM1, PNPLA5, AQP8, EEF1DP3, PCSK2, DIO3, GARIN4, ABCC8, ANKK1, EPHB1, DRC11, GSC, MIR4526, PLEKHB1, LOC440896, BMP4, FREM2, LOC100288748, CBX8, RIPPLY2, DLL4, GNG8, ROPN1,
PTCHD1, NOVA1, CHL1, RNF180, CFAP77, PDE2A, CA4, B3GAT2, CACNG1, GHRH, MBP, GBX1, GPRIN2, CMPK2, FOXB2, OLIG3, DTX1, NT5DC1, BAHD1, RPS6KA2, PPP2R2C, CCNO, ABHD12B, MIR196A1, NIPAL1,
FAM120A2P, RGS9BP, KIF5A, RAPGEF5, RNF125, CTNNA3, KIF12, FAM117A, CD8A, RTN4R, AFDN-DT, HEPACAM2, ISL1, C2orf66, CXCL10, METTL24, ICOSLG, ATP1B2, NFE2, FGF17, LRRC74A, LOC100132111, RSPH4A, MAOA, REST,
MIR663B, GRIA1, PHF21B, POU4F3, SAXO5, GPR160, B3GNT3, FOXA2, CD302, S1PR5, MAPK4, ANO9, ACP7, FBP1, GLP1R, IRX2, SALL3, POU2AF2, NRN1, HOXB9, CACNA2D3, RNF183, PROSER2, ONECUT2, EPHA8,
NR0B1, PDIA2, DCC, ASCL2, IL7, EBF3, CD24, LMF1, EXOC3L2, LGR6, EYA1, IL10RA, BCL11B, AKAIN1, FEZF1, FAM89A, FOXE3, LINC00242, RXRG, GOT1L1, ALDH1L1, KCNK15, PRKCQ, ACADL, LINC00163,
HOXA13, ATP4B, PPFIBP2, FGFR3, GRIN2D, CPXM1, LHX1, ANO2, B3GNT4, PIP5K1B, GABRA5, CIROZ, MIR18B, GDAP1L1, PROKR1, E2F8, NKAIN2, NBEA, NXPH1, EMX2, GDF10, ATP1B1, GREB1, CHST6, MARK1,
GPT2, DSP, TMEM132E-DT, ABTB2, NES, KRT18P55, LY75, NFAM1, PACSIN1, MYZAP, LOC392232, KCNH4, GJB3, LINC01551, BARHL2, FAM81A, COL25A1, CTXN3, OTP, MT1H, LONRF2, P2RY2, MARVELD3, GRM8, DGKZ,
KCNN2, M1AP, PSMA1, CA14, PAQR9, PLEKHA7, CBX4, PRKCH, CRB3, BNC1, NRROS, ALX1, SBSPON, SALL4, SLC60A1, MYCL, RASGRF1, MMP24, IL17RB, LOC285484, MGAT4A, NGFR, NLRP6, GALR1, LOC284798,
GPR158, CYP26A1, IRX1, MLXIPL, IGSF9, MAFB, CHRD, C1QL3, DCST1, BRINP2, MEIOC, RHCG, NEUROD1, MST1P2, GPR137B, BCAN, ZNG1C, PFKFB2, PRDM6, MIR4717, CFTR, PTGER3, SCNN1G, FNDC5, GCGR,
CDH23, KCNK3, FRRS1L, HCN2, ADRA1A, LRRN4, GPRIN3, PKDREJ, LGI2, MN1, ZNG1E, MIR609, PPM1N, AMER2, LRRC10B, MYOD1, MIR4279, ESPN, B3GAT1, ATP2B2, MOGAT3, NKX2-4, GATA4, DBX2, KCNJ2,
ASTN2, ARL5C, ALOX15, LOC100129620, INSRR, ROR1, DEPTOR, LOC284395, FFAR4, ADAMTS8, FOXH1, MT1G, LLGL2, GABRA4, JAG2, MPL, AQP10, LINC00261, CD38, PRRT4, CYP26B1, GABBR2, RYR2, KLK1, PNMA2,
ELAVL3, PLXDC1, LAMA3, MYCNOS, CFAP221, CCNJL, CXCL14, KCNH2, LMTK1, NLGN1, CABP7, PPP1R1B, CREB3L3, GPR15, LHX5, HAMP, LIMCH1, RGCC, KLHL23, MYOZ1, PTGDR, RIC3, RP9, LOC728989, LOC100132215,
NINJ2, ENTREP2, PRXL2A, FLT4, RGS22, PPP1R3B, CBLN1, CHRNB2, NPY2R, ARMC7, PLPPR5, GRIN1, FOXJ1, ANKRD18A, PLXDC2, PPP1R13B, IRF8, GASK1A, BAMBI, MANEAL, SAMD5, LGI1, CMTM8, GPR4, IL21,
CPZ, PPP4R4, INPP4B, LEMD1, DNASE1L2, LINC00273, FYN, MARK2P9, LOC338963, EDAR, CRYBA4, PRDM14, CIMAP1A, EGR4, APC2, FBXL21P, MIR615, NDNF, PRR15, SCRT1, SPATA31J1, LYSMD2, MIR1247, KCNK5, LOC200726,
CCKBR, ELOVL7, NKX6-2, KIF19, ANOS1, HOTTIP, HRH3, AATF, KIF5C, BMP3, ERICH1, KCNA7, HJV, FZD3, FA2H, OCLN, PTPN5, GPNMB, CCDC66, IGSF9B, CAMK2N2, GJB6, FGF19, NPY5R, LRP1B,
ADIPOQ, DOK5, REPS2, DCST2, ADAMTSL3, ARHGAP44, NSFL1C, RYR1, CMTM4, PRMT8, MYO15B, PODXL2, PLAAT5, GDF7, MIR7-2, CTNND2, CADM4, GRIK1, ENTPD2, NPC1, NPAS1, FGF13, IL17REL, NOVA2, CALML5,
ASTN1, DOC2GP, CFAP100, PCP4L1, KCNC2, SHISAL2B, DISP2, BARX2, MPPED2, DKK2, EPC2, B3GNT7, ELAPOR2, KCNQ1DN, FRMD4B, SPMIP2, IRX3, POU4F1, NPFFR1, ECRG4, RAMP3, PODXL, HERC5, CA2, NFASC,
LSR, FUT2, RGS7BP, MIR4488, HCG4, CYB5R2, AGAP2, PLCXD3, NT5C1A, MAK, CCDC85A, ADGRG2, PPM1H, ARHGAP6, MYOZ3, RESP18, RGS6, HMX2, COMP, PHGDH, HS3ST6, GALNT11, EIF4E1B, KBTBD11, EBF1,
GFRA1, OXT, LDLRAD4, DNAH11, COL9A2, PLXNA4, HAP1, FLJ22184, PCDH1, GUCY2D, CMIP, LIN28B, CCDC177, SAMD7, LOC151174, AJM1, COL26A1, MUC12, CHN1, MYB, GPR149, ACAP1, DOC2A, IRS4, NKAIN4,
HCRTR1, NICOL1, SACK1H, COLCA1, FOXQ1, RASGRP1, LMX1B, HSPA2, OSR2, LINC00596, RIMS3, MIR203B, BEGAIN, ACKR3, ATP8A2, EFNA5, SCD5, DUSP15, GHR, RHOBTB1, KCNA1, CYP2S1, MYO1F, CAMP, BEAN1,
HBA2, MCF2L, ESX1, GPR27, NKX2-6, NOSTRIN, ILDR2, DYDC1, KRT20, PROM1, ROPN1B, C1orf115, ONECUT1, LOC440461, NR2E1, JPH1, LINC00092, B4GALNT4, CRTAM, PNOC, GGTA1P, LMTK3, CCNA1, CD200, ADAMTS9-AS2,
KIF26A, LRATD2, BSN, CNKSR2, MAST4, MAG, KIF1A, CWH43, MT3, P2RX2, IGSF21, RAX, EPHA10, ANKRD18DP, EPPIN, GPRC5C, CDO1, IL17C, MCOLN3, ELOVL3, KCNJ12, EPN3, ERICH3, CACNA1A, CYS1,
POU3F2, BMP7, ADCYAP1R1, TEDC1, CHD5, LOC643802, NCMAP, HS3ST2, KCNH3, CHP2, FAM110B, COX4I2, PYDC1, PLEKHG3, C11orf87, GDF1, AJAP1, ERVMER34-1, GPR12, RTN4RL1, MIR148A, AGPAT2, RAB3C, LRP2, CRNDE,
LHX3, OR2F1, IFNLR1, CAMK2B, L3MBTL4, PKP2, ADCY4, CES1P1, RIMS1, CDH3, NPNT, ADAMTS9, GRB14, PDE3A, CLMN, OTOP1, CFAP276, BCL2, FOXL2, PLEKHG1, ALG11, B3GALT5-AS1, CECR7, FAM178B, LY6G6C,
CLSTN2, MIR1179, DIPK1B, PDLIM2, CHRNE, DNAH2, DACH1, GMNC, NUP210, IGFBP2, ILDR1, CITED1, CCDC140, MACROH2A2, MIR4420, KIAA1217, DOC2B, ANKRD6, GJB2, OTULINL, LRPAP1, MMP28, IL5, POU3F1, PDE3B,
LONRF1, EMBP1, GBGT1, MMD2, PIEZO2, BEX2, MIR663A, ADCY1, EPHA6, LINC00612, MNX1, NRL, MOS, BOC, PRUNE2, GIPC2, PRKCZ, PPP1R36, ARX, ARHGAP26, FOXO1, CFAP91, LRRC14B, LRAT, MATN4,
BATF3, ALDH1A2, BHLHE22, RTN1, ERO1B, NTM, PTPRN2, MFSD6L, MAFA, EVX2, DCHS2, CPAMD8, RAB6C, FEZF2, KLK4, LGR5, CADM3, P2RX4, PNMT, HIF3A, DOCK8-AS1, CDH4, MEGF10, OR1N1, GLDC,
CD72, KCNK13, EPCAM, F11R, MINAR1, SAA2-SAA4, PTPRZ1, CAMKV, PCDHGA5, GFRA3, FAM78B, CMTM2, KCNS3, ATP2A3, HEBP2, CNGA3, PTH2R, PLCG2, NUP210P1, RTKN2, HPCA, MEIS3, NKAIN1, HCN4, ADAM8,
NPTX1, CCNP, BAIAP3, GRIN2C, HAND2-AS1, SCARA5, NPTXR, ADAM11, ADRA2C, KCNJ5, DLL1, PVALEF, ELMOD1, KCNA6, SAA1, LVRN, RLN3, RARRES2, CHMP7, KLHL35, NETO1, BEND5, GBX2, AUTS2, DMTN,
GFI1B, RAD21L1, LCORL, IGF2, NMNAT2, LRRTM1, BHMT, LPAR3, ABCA17P, KCNG3, ADAMTS18, RIPK3, GAD2, BRD7, MPZ, MAL2, MIR3131, RASAL3, NCAN, ERBB3, RGL3, GNAT1, ACTN3, ANKRD36BP2, PLEKHD1,
HAO2, FAM163A, DNM3, DYRK4, GPR83, CHRM1, MIR3665, NPTX2, RNF223, NPPC, POU3F3, HSPA12B, HMGCS2, DAAM2, PLA2G3, KCNK4, NRG3, PPP1R14C, KCNG4, EPHA5, FAM149A, SARDH, CHN2
